multiple myeloma
Rattus norvegicus, Alliance of Genome Resources disease annotations

A myeloid neoplasm that is located in the plasma cells in bone marrow.

Identifier: DOID:9538
Synonyms: Kahler disease; multiple myelomas; myeloma; myelomatosis; plasma cell myeloma; plasma cell myelomas
Parent terms: is a lymphoproliferative syndrome; is a myeloid neoplasm; is a vascular hemostatic disease; is a plasma cell neoplasm; is a Paraproteinemias
Child terms with annotated genes: plasma cell leukemia (2)
Evidence codes: IAGP association of genotype and phenotype; IEA electronic annotation

Associated genes (109):
- Abcg2 (ATP binding cassette subfamily G member 2): implicated via orthology, IEA based on ABCG2 (Hsa)
- Abcg3 (ATP-binding cassette, subfamily G (WHITE), member 3): implicated via orthology, IEA based on ABCG2 (Hsa)
- Abcg3l2 (ATP-binding cassette, subfamily G (WHITE), member 3-like 2): implicated via orthology, IEA based on ABCG2 (Hsa)
- Abcg3l4 (ATP-binding cassette, subfamily G (WHITE), member 3-like 4): implicated via orthology, IEA based on ABCG2 (Hsa)
- Ace (angiotensin I converting enzyme): implicated via orthology, IEA based on ACE (Hsa)
- Alb (albumin): marker via orthology, IEA based on ALB (Hsa)
- Apoe (apolipoprotein E): implicated via orthology, IEA based on APOE (Hsa)
- B2m (beta-2 microglobulin): marker via orthology, IEA based on B2M (Hsa)
- Bcl2l10 (Bcl2-like 10): implicated via orthology, IEA based on BCL2L10 (Hsa)
- Cbl (Cbl proto-oncogene): marker via orthology, IEA based on CBL (Hsa)
- Cbx7 (chromobox 7): implicated via orthology, IEA based on CBX7 (Hsa)
- Ccn1 (cellular communication network factor 1): marker via orthology, IEA based on CCN1 (Hsa)
- Ccnd1 (cyclin D1): implicated via orthology, IEA based on CCND1 (Hsa) | marker via orthology, IEA based on CCND1 (Hsa)
- Ccnd2 (cyclin D2): marker via orthology, IEA based on CCND2 (Hsa)
- Ccnd3 (cyclin D3): marker via orthology, IEA based on CCND3 (Hsa)
- Cd40 (CD40 molecule): implicated via orthology, IEA based on CD40 (Hsa)
- Cd40lg (CD40 ligand): marker via orthology, IEA based on CD40LG (Hsa) | implicated via orthology, IEA based on CD40LG (Hsa)
- Cd46 (CD46 molecule): marker via orthology, IEA based on CD46 (Hsa)
- Cd46l1 (CD46 molecule like 1): marker via orthology, IEA based on CD46 (Hsa)
- Cd86 (CD86 molecule): marker via orthology, IEA based on CD86 (Hsa)
- Cdkn2a (cyclin-dependent kinase inhibitor 2A): implicated via orthology, IEA based on CDKN2A (Hsa)
- Cdkn2b (cyclin-dependent kinase inhibitor 2B): implicated via orthology, IEA based on CDKN2A (Hsa)
- Cfhr1 (complement factor H-related 1): implicated via orthology, IEA based on CFHR1 (Hsa)
- Chi3l1 (chitinase 3 like 1): marker via orthology, IEA based on CHI3L1 (Hsa)
- Ctla4 (cytotoxic T-lymphocyte-associated protein 4): implicated via orthology, IEA based on CTLA4 (Hsa)
- Cyp1a1 (cytochrome P450, family 1, subfamily a, polypeptide 1): implicated via orthology, IEA based on CYP1A1 (Hsa)
- Cyp2c24 (cytochrome P450, family 2, subfamily c, polypeptide 24): implicated via orthology, IEA based on CYP2C19 (Hsa)
- Cyp2c55 (cytochrome P450, family 2, subfamily c, polypeptide 55): implicated via orthology, IEA based on CYP2C19 (Hsa)
- Cyp2c6 (cytochrome P450, family 2, subfamily C, polypeptide 6): implicated via orthology, IEA based on CYP2C19 (Hsa)
- Cyp2c66 (cytochrome P450, family 2, subfamily c, polypeptide 66): implicated via orthology, IEA based on CYP2C19 (Hsa)
- Cyp2d2 (cytochrome P450, family 2, subfamily d, polypeptide 2): implicated via orthology, IEA based on CYP2D6 (Hsa)
- Cyp2d3 (cytochrome P450, family 2, subfamily d, polypeptide 3): implicated via orthology, IEA based on CYP2D6 (Hsa)
- Cyp2d4 (cytochrome P450, family 2, subfamily d, polypeptide 4): implicated via orthology, IEA based on CYP2D6 (Hsa)
- Cyp2d5 (cytochrome P450, family 2, subfamily d, polypeptide 5): implicated via orthology, IEA based on CYP2D6 (Hsa)
- Dis3 (DIS3 exosome endoribonuclease and 3'-5' exoribonuclease): implicated via orthology, IEA based on DIS3 (Sce), Dis3 (Dme)
- Dsg2 (desmoglein 2): marker via orthology, IEA based on DSG2 (Hsa)
- Eng (endoglin): marker via orthology, IEA based on ENG (Hsa)
- Ephx1 (epoxide hydrolase 1): implicated via orthology, IEA based on EPHX1 (Hsa)
- Ercc1 (ERCC excision repair 1, endonuclease non-catalytic subunit): implicated via orthology, IEA based on ERCC1 (Hsa)
- Ercc2 (ERCC excision repair 2, TFIIH core complex helicase subunit): implicated via orthology, IEA based on ERCC2 (Hsa)
- Exosc2 (exosome component 2): implicated via orthology, IEA based on RRP4 (Sce)
- Faslg (Fas ligand): marker via orthology, IEA based on FASLG (Hsa)
- Fcgr2a (Fc gamma receptor 2A): implicated via orthology, IEA based on FCGR2A (Hsa)
- Fcgr2al1 (Fc gamma receptor 2A like 1): implicated via orthology, IEA based on FCGR2A (Hsa)
- Fgg (fibrinogen gamma chain): implicated via orthology, IEA based on FGG (Hsa)
- Flt3lg (Fms related receptor tyrosine kinase 3 ligand): marker via orthology, IEA based on FLT3LG (Hsa)
- Fto (FTO, alpha-ketoglutarate dependent dioxygenase): marker via orthology, IEA based on FTO (Hsa)
- Gpx1 (glutathione peroxidase 1): implicated via orthology, IEA based on GPX1 (Hsa)
- Gpx3 (glutathione peroxidase 3): implicated via orthology, IEA based on GPX3 (Hsa)
- Gstm1 (glutathione S-transferase mu 1): implicated via orthology, IEA based on GSTM1 (Hsa)
- Gstm2 (glutathione S-transferase mu 2): implicated via orthology, IEA based on GSTM1 (Hsa)
- Gstp1 (glutathione S-transferase pi 1): implicated via orthology, IEA based on GSTP1 (Hsa) | marker via orthology, IEA based on GSTP1 (Hsa)
- Gstt1 (glutathione S-transferase theta 1): implicated via orthology, IEA based on GSTT1 (Hsa)
- H19 (H19 imprinted maternally expressed transcript): marker via orthology, IEA based on H19 (Hsa)
- Hfe (homeostatic iron regulator): implicated via orthology, IEA based on HFE (Hsa)
- Hk1 (hexokinase 1): implicated via orthology, IEA based on HK1 (Hsa)
- Icam1 (intercellular adhesion molecule 1): implicated via orthology, IEA based on ICAM1 (Hsa)
- Igf2r (insulin-like growth factor 2 receptor): marker via orthology, IEA based on IGF2R (Hsa)
- Il10 (interleukin 10): marker via orthology, IEA based on IL10 (Hsa) | implicated via orthology, IEA based on IL10 (Hsa)
- Il1a (interleukin 1 alpha): implicated via orthology, IEA based on IL1A (Hsa)
- Il1b (interleukin 1 beta): implicated via orthology, IEA based on IL1B (Hsa)
- Il1rn (interleukin 1 receptor antagonist): implicated via orthology, IEA based on IL1RN (Hsa)
- Il4r (interleukin 4 receptor): implicated via orthology, IEA based on IL4R (Hsa)
- Irf4 (interferon regulatory factor 4): implicated via orthology, IEA based on IRF4 (Hsa) | marker via orthology, IEA based on IRF4 (Hsa)
- Irf8 (interferon regulatory factor 8): implicated via orthology, IEA based on IRF8 (Hsa)
- Kras (KRAS proto-oncogene, GTPase): implicated via orthology, IEA based on KRAS (Hsa)
- Lig4 (DNA ligase 4): implicated via orthology, IEA based on LIG4 (Hsa)
- Maf (MAF bZIP transcription factor): implicated via orthology, IEA based on Maf (Mmu)
- Mefv (MEFV innate immunity regulator, pyrin): implicated via orthology, IEA based on MEFV (Hsa)
- Met (MET proto-oncogene, receptor tyrosine kinase): implicated via orthology, IEA based on MET (Hsa)
- Mir155 (microRNA 155): marker via orthology, IEA based on MIR155 (Hsa)
- Mir17 (microRNA 17): marker via orthology, IEA based on MIR17 (Hsa)
- Mir320a (microRNA 320a): implicated via orthology, IEA based on MIR320A (Hsa)
- Mthfr (methylenetetrahydrofolate reductase): implicated via orthology, IEA based on MTHFR (Hsa)
- Mtr (5-methyltetrahydrofolate-homocysteine methyltransferase): implicated via orthology, IEA based on MTR (Hsa)
- Mtrr (5-methyltetrahydrofolate-homocysteine methyltransferase reductase): implicated via orthology, IEA based on MTRR (Hsa)
- Myc (MYC proto-oncogene, bHLH transcription factor): implicated via orthology, IEA based on MYC (Hsa)
- Nfkbia (NFKB inhibitor alpha): implicated via orthology, IEA based on NFKBIA (Hsa)
- Nono (non-POU domain containing, octamer-binding): marker via orthology, IEA based on NONO (Hsa)
- Notch2 (notch receptor 2): marker via orthology, IEA based on NOTCH2 (Hsa)
- Nox1 (NADPH oxidase 1): marker via orthology, IEA based on NOX1 (Hsa)
- Nqo1 (NAD(P)H quinone dehydrogenase 1): implicated via orthology, IEA based on NQO1 (Hsa)
- Nras (NRAS proto-oncogene, GTPase): implicated via orthology, IEA based on NRAS (Hsa)
- Pf4 (platelet factor 4): implicated via orthology, IEA based on PF4 (Hsa)
- Pml (PML nuclear body scaffold): marker via orthology, IEA based on PML (Hsa)
- Polr1g (RNA polymerase I subunit G): implicated via orthology, IEA based on POLR1G (Hsa)
- Pon1 (paraoxonase 1): implicated via orthology, IEA based on PON1 (Hsa) | marker via orthology, IEA based on PON1 (Hsa)
- Pramef12 (PRAME family member 12): marker via orthology, IEA based on PRAME (Hsa)
- Pramex1 (PRAME like, X-linked 1): marker via orthology, IEA based on PRAME (Hsa)
- Ranbp2 (RAN binding protein 2): marker via orthology, IEA based on RANBP2 (Hsa)
- Rbp1 (retinol binding protein 1): implicated via orthology, IEA based on RBP1 (Hsa)
- Robo1 (roundabout guidance receptor 1): implicated via orthology, IEA based on ROBO1 (Hsa)
- Sod2 (superoxide dismutase 2): implicated via orthology, IEA based on SOD2 (Hsa)
- Sparc (secreted protein acidic and cysteine rich): implicated via orthology, IEA based on SPARC (Hsa)
- Spp1 (secreted phosphoprotein 1): implicated via orthology, IEA based on SPP1 (Hsa)
- Tert (telomerase reverse transcriptase): marker via orthology, IEA based on TERT (Hsa)
- Tfrc (transferrin receptor): implicated via orthology, IEA based on TFRC (Hsa)
- Tgfb1 (transforming growth factor, beta 1): implicated via orthology, IEA based on TGFB1 (Hsa) | marker via orthology, IEA based on TGFB1 (Hsa)
- Tnf (tumor necrosis factor): implicated via orthology, IEA based on TNF (Hsa)
- Tnfrsf10b (TNF receptor superfamily member 10b): implicated via orthology, IEA based on TNFRSF10A (Hsa)
- Tnfrsf17 (TNF receptor superfamily member 17): implicated via orthology, IEA based on TNFRSF17 (Hsa)
- Tp53 (tumor protein p53): implicated via orthology, IEA based on TP53 (Hsa)
- Tyms (thymidylate synthetase): implicated via orthology, IEA based on TYMS (Hsa)
- Vegfa (vascular endothelial growth factor A): implicated via orthology, IEA based on VEGFA (Hsa)
- Xdh (xanthine dehydrogenase): marker via orthology, IEA based on XDH (Hsa)
- Xpo5 (exportin 5): implicated via orthology, IEA based on XPO5 (Hsa)
- Xrcc3 (X-ray repair cross complementing 3): implicated via orthology, IEA based on XRCC3 (Hsa)
- Xrcc4 (X-ray repair cross complementing 4): implicated via orthology, IEA based on XRCC4 (Hsa)
- Xrcc5 (X-ray repair cross complementing 5): implicated via orthology, IEA based on XRCC5 (Hsa)

Shown not to apply (1):
- Gstm1 : not implicated, IAGP PMID:15136237
